# aorta development

Organism: Gallus gallus
Source: Gene Ontology annotations
Aspect: biological process
Evidence codes: IBA biological aspect of ancestor; IEA electronic annotation

The progression of the aorta over time, from its initial formation to the mature structure. An aorta is an artery that carries blood from the heart to other parts of the body.

Genes annotated directly (2):
- LOC101748577 (uncharacterized LOC101748577): involved in, IEA
- SNED1 (sushi, nidogen and EGF like domains 1): involved in, IBA

Further genes annotated to more specific terms (14):
A0A8V0XY91, BMPR1A, CHRD, DLL4, HES1, JAG1, MYLK, NGFR, NKX3-1, PDGFRB, PROX1, RBPJ, TBX2, TGFB2

Identifier: GO:0035904
Parent terms: is a artery development
Child terms with annotated genes: ascending aorta development (3); descending aorta development (1); dorsal aorta development (5); aorta morphogenesis (11)
